Compound: DNDI1417254
Species: Homo sapiens
Database: DGIdb

Targets (5):
- TARDBP (TAR DNA binding protein): DTC
- OPRK1 (opioid receptor kappa 1): DTC
- NFE2L2 (NFE2 like bZIP transcription factor 2): DTC
- BAZ2B (bromodomain adjacent to zinc finger domain 2B): DTC
- SNCA (synuclein alpha): DTC
